# spermatogenic failure 2

Organism: Xenopus laevis
Source: Alliance of Genome Resources disease annotations
Evidence codes: IEA electronic annotation

A spermatogenic failure that is characterized by azoospermia or severe oligozoospermia that has material basis in homozygous or compound heterozygous mutation in the MSH4 gene on chromosome 1p31.

Associated genes (1):
- msh4.L (mutS homolog 4 L homeolog): implicated via orthology, IEA based on MSH4 (Hsa)

Identifier: DOID:0070164
Synonyms: ASG; aspermiogenesis factor; SPGF2
Parent terms: is a autosomal dominant disease; is a spermatogenic failure
